Relations of Homo sapiens KHDC1 in curated interaction databases, through Pathway Commons

KHDC1 interacts with AIP (BioGRID) [PMID 33961781]; CCT6A (BioGRID) [PMID 33961781]; DDB2 (BioGRID) [PMID 33961781]; DNAJB4 (BioGRID) [PMID 33961781]; DNAJB5 (BioGRID) [PMID 33961781]; ERF (BioGRID) [PMID 33961781]; HOXC8 (BioGRID) [PMID 32296183]; LONRF1 (BioGRID) [PMID 32296183]; POC1A (BioGRID) [PMID 33961781]; PROP1 (BioGRID) [PMID 32296183]; RAD51 (BioGRID) [PMID 33961781]; STUB1 (BioGRID) [PMID 33961781]; TFG (BioGRID) [PMID 32296183]; TTC28 (BioGRID) [PMID 33961781]; VAC14 (BioGRID) [PMID 32296183].